GO term: helicase activity
Species: Bos taurus
Database: Gene Ontology annotations
Description: Catalysis of the reaction: ATP + H2O = ADP + phosphate, to drive the unwinding of a DNA or RNA helix.
Identifier: GO:0004386
Synonyms: ATP-dependent helicase activity
Parent terms: is a nucleic acid conformation isomerase activity; is a catalytic activity, acting on a nucleic acid; is a ATP-dependent activity
Child terms with annotated genes: DNA helicase activity (53); RNA helicase activity (70); DNA/RNA helicase activity (6)
Aspect: molecular function
Evidence codes: IBA biological aspect of ancestor; IEA electronic annotation

Genes annotated directly: enables, IEA (27):
- AQR (aquarius intron-binding spliceosomal factor)
- ASCC3 (activating signal cointegrator 1 complex subunit 3)
- BLM (BLM RecQ like helicase)
- BRIP1 (BRCA1 interacting helicase 1)
- DDX11 (DEAD/H-box helicase 11)
- DDX21 (DExD-box helicase 21)
- DDX50 (DExD-box helicase 50)
- DNA2 (DNA replication helicase/nuclease 2)
- ERCC2 (ERCC excision repair 2, TFIIH core complex helicase subunit)
- HELZ (helicase with zinc finger)
- IGHMBP2 (immunoglobulin mu DNA binding protein 2)
- MCM3 (minichromosome maintenance complex component 3)
- MCM5 (minichromosome maintenance complex component 5)
- MOV10 (Mov10 RNA helicase)
- MOV10L1 (Mov10 like RNA helicase 1)
- RECQL (RecQ like helicase)
- RECQL4 (RecQ like helicase 4)
- RECQL5 (RecQ like helicase 5)
- RTEL1 (regulator of telomere elongation helicase 1)
- SETX (senataxin)
- SNRNP200 (small nuclear ribonucleoprotein U5 subunit 200)
- TRANK1 (tetratricopeptide repeat and ankyrin repeat containing 1)
- TWNK (twinkle mtDNA helicase)
- UPF1 (UPF1 RNA helicase and ATPase)
- WRN (WRN RecQ like helicase)
- ZGRF1 (zinc finger GRF-type containing 1)
- ZNFX1 (zinc finger NFX1-type containing 1)

Genes annotated directly: enables, IBA (8):
- DHX33 (DEAH-box helicase 33)
- DHX16 (DEAH-box helicase 16)
- DHX29 (DExH-box helicase 29)
- DHX57 (DExH-box helicase 57)
- DHX37 (DEAH-box helicase 37)
- DHX35 (DEAH-box helicase 35)
- DQX1 (DEAQ-box RNA dependent ATPase 1)
- YTHDC2 (YTH N6-methyladenosine RNA binding protein C2)

Further genes annotated to more specific terms (85):
- A0AAA9TSS4
- CHD1L (chromodomain helicase DNA binding protein 1 like)
- CHD8 (chromodomain helicase DNA binding protein 8)
- CHTF18 (chromosome transmission fidelity factor 18)
- CHTF8 (chromosome transmission fidelity factor 8)
- DDX1 (DEAD-box helicase 1)
- DDX10 (DEAD-box helicase 10)
- DDX17 (DEAD-box helicase 17)
- DDX18 (DEAD-box helicase 18)
- DDX19A (DEAD-box helicase 19A)
- DDX19B (DEAD (Asp-Glu-Ala-As) box polypeptide 19B)
- DDX20 (DEAD-box helicase 20)
- DDX23 (DEAD-box helicase 23)
- DDX24 (DEAD-box helicase 24)
- DDX25 (DEAD-box helicase 25)
- DDX27 (DEAD-box helicase 27)
- DDX31 (DEAD-box helicase 31)
- DDX39A (DExD-box helicase 39A)
- DDX39B (DExD-box helicase 39B)
- DDX3Y (DEAD (Asp-Glu-Ala-Asp) box polypeptide 3, Y-linked)
- DDX4 (DEAD-box helicase 4)
- DDX41 (DEAD-box helicase 41)
- DDX42 (DEAD-box helicase 42)
- DDX43 (DEAD-box helicase 43)
- DDX46 (DEAD-box helicase 46)
- DDX47 (DEAD-box helicase 47)
- DDX49 (DEAD-box helicase 49)
- DDX5 (DEAD-box helicase 5)
- DDX51 (DEAD-box helicase 51)
- DDX52 (DExD-box helicase 52)
- DDX53 (DEAD-box helicase 53)
- DDX54 (DEAD-box helicase 54)
- DDX55 (DEAD-box helicase 55)
- DDX56 (DEAD-box helicase 56)
- DDX59 (DEAD-box helicase 59)
- DDX6 (DEAD-box helicase 6)
- DHX15 (DEAH-box helicase 15)
- DHX30 (DExH-box helicase 30)
- DHX32 (DEAH-box helicase 32 (putative))
- DHX34 (DExH-box helicase 34)
- DHX36 (DEAH-box helicase 36)
- DHX38 (DEAH-box helicase 38)
- DHX40 (DEAH-box helicase 40)
- DHX58 (DExH-box helicase 58)
- DHX8 (DEAH-box helicase 8)
- DHX9 (DExH-box helicase 9)
- DSCC1 (DNA replication and sister chromatid cohesion 1)
- EIF4A1 (eukaryotic translation initiation factor 4A1)
- EIF4A2 (eukaryotic translation initiation factor 4A2)
- EIF4A3 (eukaryotic translation initiation factor 4A3)
- ERCC3 (ERCC excision repair 3, TFIIH core complex helicase subunit)
- ERCC6L (ERCC excision repair 6 like, spindle assembly checkpoint helicase)
- FANCM (FA complementation group M)
- FBH1 (F-box DNA helicase 1)
- G3BP1 (G3BP stress granule assembly factor 1)
- HELB (DNA helicase B)
- HELQ (helicase, POLQ like)
- HFM1 (helicase for meiosis 1)
- IFIH1 (interferon induced with helicase C domain 1)
- LOC112446470 (ATP-dependent RNA helicase DDX18-like)
- MCM2 (minichromosome maintenance complex component 2)
- MCM4 (minichromosome maintenance complex component 4)
- MCM6 (minichromosome maintenance complex component 6)
- MCM7 (minichromosome maintenance complex component 7)
- MCM8 (minichromosome maintenance 8 homologous recombination repair factor)
- MCM9 (minichromosome maintenance 9 homologous recombination repair factor)
- MTREX (Mtr4 exosome RNA helicase)
- NAV2 (neuron navigator 2)
- PIF1 (PIF1 5'-to-3' DNA helicase)
- POLQ (DNA polymerase theta)
- RAD50 (RAD50 double strand break repair protein)
- RAD54L2 (RAD54 like 2)
- RFC2 (replication factor C subunit 2)
- RFC3 (replication factor C subunit 3)
- RFC4 (replication factor C subunit 4)
- RIGI (RNA sensor RIG-I)
- RUVBL1 (RuvB like AAA ATPase 1)
- RUVBL2 (RuvB like AAA ATPase 2)
- SKIC2 (SKI2 subunit of superkiller complex)
- SMARCAL1 (SWI/SNF related, matrix associated, actin dependent regulator of chromatin, subfamily a like 1)
- SUPV3L1 (Suv3 like RNA helicase)
- TDRD12 (tudor domain containing 12)
- TDRD9 (tudor domain containing 9)
- XRCC5 (X-ray repair cross complementing 5)
- XRCC6 (X-ray repair cross complementing 6)
